# Desmoplastic small round cell tumor

Organism: Homo sapiens
Source: Enrichr library Rare Diseases GeneRIF ARCHS4 Predictions
Set type: genes associated with a disease
Resource: https://www.ncbi.nlm.nih.gov/gene/about-generif

Genes (200):
ABL1, ACIN1, ACTN4, ADAMTS7, AGRN, AKT1, AKT1S1, ANAPC2, ANKRD52, AP3D1, APH1A, ARFGAP1, ARHGAP35, ATN1, ATXN2L, ATXN7L3, BAG6, BCAR1, BCL9L, BSG, BTBD2, CAD, CARM1, CCAR2, CDC42BPB,
CENPB, CEP170B, CHD4, CHERP, CHPF, CLPTM1, CNOT12, CNOT3, COL18A1, CPSF1, CPSF7, CSNK1E, CTB-50L17.10, CTNND1, DAB2IP, DAG1, DAPK3, DBN1, DCAF15, DDB1, DDR1, DVL1, DVL3, EEF2, EHMT2,
EIF3B, EIF3C, EIF4G1, EPHB4, ERF, EXOC7, FAM168B, FBXL19, FKBP10, FOXP4, FSCN1, FUBP3, FUS, GANAB, GATAD2A, GCN1, GIPC1, GNB1, GNB2, GPR107, GTF2I, GTF3C1, HCFC1, HDGF, HDLBP,
HIRA, HNRNPL, HNRNPUL1, HUWE1, HYOU1, ILF3, INCENP, INPPL1, INTS1, KDM5C, KHSRP, KIFC1, LAMA5, LARP1, LLGL1, LMNB1, LMNB2, LRP5, LRRC59, LSM14B, LZTS2, MAZ, MEGF8, MLLT1, MOGS,
MPRIP, MTA1, NACC1, NCOR2, NDST1, NELFB, NFE2L1, NOMO1, NOP9, NT5DC2, NUMA1, OBSL1, PBX2, PCNX3, PHRF1, PIK3R2, PLCG1, PLXNA1, PLXNB2, POLR2A, POM121, PRKCSH, PRPF19, PRPF8, PRR12,
PRRC2A, PRRC2B, PSMD3, PTBP1, PTK7, PTMS, PTPA, PTPN23, PTPRF, PTPRS, RAD23B, RAI1, RANGAP1, RAVER1, RCC2, RCOR2, REXO1, RP11-958N24.1, SBF1, SCAF1, SCRIB, SEC61A1, SELENON, SENP3, SEPTIN9,
SERPINH1, SETD1A, SF1, SF3A2, SIN3B, SKI, SLC12A4, SLC39A7, SLC4A2, SMARCD1, SMG5, SMPD4, SNRNP200, SNRNP70, SPINDOC, SRCAP, SREBF2, SRRM2, SSRP1, STRN4, SUPT6H, SYMPK, SZRD1, TAF15, TAOK2,
TCF3, TEAD2, TMEM132A, TMEM184B, TMEM63B, TNPO2, TNRC18, TRAF7, TRIM28, TRRAP, TTYH3, U2AF2, UBA1, UBTF, UPF1, USP5, VARS1, VAV2, WDR6, WIZ, YBX1, ZBTB12, ZC3H7B, ZNF768, ZNF865
